Organism: Mus musculus
Source: TFLink, small- and large-scale evidence (part 1 of 2)

Targets (5544):
1110004F10Rik, 1500011B03Rik, 1700001O22Rik, 1700010I14Rik, 1700064H15Rik, 1700102P08Rik, 1810010H24Rik, 1810024B03Rik, 1810062G17Rik, 2210016L21Rik, 2310022A10Rik, 2310033P09Rik, 2310057M21Rik, 2410002F23Rik, 2610008E11Rik, 2610021A01Rik, 2610318N02Rik, 2810408A11Rik, 3110070M22Rik, 4921504E06Rik, 4930469K13Rik, 4930503L19Rik, 4930519P11Rik, 4930550C14Rik, 4930558K02Rik,
4931422A03Rik, 4933406P04Rik, 4933427D14Rik, 4933430I17Rik, 5730507C01Rik, 6330409D20Rik, 8030441M13Rik, 9430015G10Rik, 9530068E07Rik, A330017A19Rik, A430033K04Rik, A730049H05Rik, A730061H03Rik, A830005F24Rik, AA474408, AA986860, Aaas, Aacs, Aagab, Aar2, Aars1, Aars2, Aarsd1, Aasdh, Aatf,
Abat, Abca14, Abca17, Abca3, Abca4, Abcb6, Abcc1, Abcc8, Abcd3, Abce1, Abcf1, Abcg2, Abcg4, Abhd12, Abhd13, Abhd14a, Abhd14b, Abhd17b, Abhd18, Abhd4, Abhd6, Abitram, Abl1, Abl2, Ablim1,
Abr, Abraxas1, Abt1, Acaca, Acacb, Acad11, Acad8, Acad9, Acadm, Acan, Acap2, Acat2, Acat3, Acbd5, Acbd7, Acd, Acer2, Acer3, Ache, Acin1, Aco2, Acot9, Acox3, Acp1, Acp2,
Acp5, Acrbp, Acsf3, Acsl3, Acsl6, Actl6a, Actr1a, Actr2, Actr3, Actr3b, Actr6, Actrt3, Acvr1, Acvrl1, Adam10, Adam15, Adam17, Adam22, Adamts6, Adar, Adarb1, Adat1, Adck1, Adck2, Adck5,
Add1, Adgra2, Adgrb1, Adgrb3, Adgre5, Adgrl2, Adgrv1, Adh5, Adhfe1, Adi1, Adipor2, Adk, Adnp, Adnp2, Adpgk, Adprh, Adprm, Adprs, Adra2b, Aen, Aff1, Afg1l, Afg2a, Afg3l1, Afg3l2,
Afp, Agbl3, Agbl4, Agbl5, Aggf1, Agk, Agl, Ago1, Ago2, Ago3, Agpat1, Agpat2, Agpat3, Agpat4, Agpat5, Agrn, Agtpbp1, Agtrap, Ahctf1, Ahcyl1, Ahi1, Ahrr, Ahsa1, Ahsa2, Aida,
Aifm1, Aimp1, Aire, Ajuba, Ak1, Ak2, Ak6, Ak8, Akain1, Akap1, Akap10, Akap11, Akap12, Akap6, Akap7, Akap8, Akap8l, Akap9, Akip1, Akirin2, Akr1a1, Akr1e1, Akt1s1, Akt2, Akt3,
Alad, Aldh16a1, Aldh1a3, Aldh1b1, Aldh3a2, Aldh4a1, Aldh6a1, Aldh7a1, Aldh9a1, Aldoa, Aldoc, Alg1, Alg3, Alg5, Alg8, Alkal1, Alkbh1, Alkbh2, Alkbh3, Alkbh4, Alkbh6, Alpk1, Als2, Alyref, Alyref2,
Ambra1, Amdhd1, Amdhd2, Amn1, Ampd2, Amz1, Amz2, Anapc1, Anapc10, Anapc11, Anapc15, Anapc16, Anapc2, Anapc4, Anapc5, Anapc7, Angel2, Ank1, Ank2, Ankef1, Ankhd1, Ankle1, Ankle2, Ankmy1, Ankmy2,
Ankra2, Ankrd10, Ankrd12, Ankrd13c, Ankrd13d, Ankrd17, Ankrd24, Ankrd28, Ankrd37, Ankrd39, Ankrd42, Ankrd46, Ankrd55, Ankrd6, Ankrd60, Anks1, Anks3, Anln, Ano6, Ano7, Anp32e, Anxa5, Anxa6, Ap1g1, Ap1s1,
Ap1s3, Ap2a1, Ap2a2, Ap2m1, Ap3d1, Ap3m1, Ap3s1, Ap3s2, Ap4e1, Ap4m1, Ap4s1, Ap5m1, Ap5z1, Apaf1, Apba3, Apbb1, Apbb2, Apbb3, Apc, Apeh, Apela, Apex1, Apex2, Apoe, Apoo,
Appbp2, Appl1, Appl2, Aptx, Aqp3, Aqr, Arb2a, Arf3, Arf4, Arfgap2, Arfgap3, Arfgef1, Arfgef2, Arg2, Arhgap11a, Arhgap17, Arhgap19, Arhgap21, Arhgap22, Arhgap23, Arhgap29, Arhgap4, Arhgap45, Arhgdia, Arhgef1,
Arhgef16, Arhgef18, Arhgef19, Arhgef2, Arhgef40, Arhgef7, Arid1a, Arid3b, Arid4a, Arid4b, Arid5a, Arih1, Arih2, Ark2c, Arl1, Arl15, Arl16, Arl2, Arl3, Arl4c, Arl4d, Arl5b, Arl6, Arl6ip1, Arl6ip4,
Arl8b, Armc3, Armc6, Armc7, Armc9, Armcx1, Armcx4, Armh4, Arpc1b, Arpc5, Arpc5l, Arpp19, Arrb2, Arrdc4, Arsg, Arvcf, Arx, Asah1, Asap1, Asb3, Asb6, Asb7, Ascc1, Ascc3, Ascl4,
Asf1a, Asf1b, Ash2l, Asic1, Asic3, Asl, Asns, Asnsd1, Asph, Asphd1, Aspscr1, Asrgl1, Ass1, Aste1, Asxl3, Atad1, Atad2, Atad2b, Atad3a, Atf5, Atf6, Atf6b, Atf7ip, Atg101, Atg12,
Atg13, Atg14, Atg16l2, Atg4b, Atg4c, Atg5, Atg7, Atic, Atl3, Atm, Atmin, Atn1, Atosa, Atp12a, Atp13a1, Atp1a1, Atp1b1, Atp1b3, Atp23, Atp2b2, Atp2c1, Atp2c2, Atp5f1a, Atp5f1b, Atp5f1c,
Atp5f1d, Atp5f1e, Atp5if1, Atp5mc1, Atp5mc2, Atp5mk, Atp5pb, Atp5pd, Atp5pf, Atp5po, Atp6ap2, Atp6v0a1, Atp6v0a2, Atp6v0b, Atp6v0c, Atp6v0d1, Atp6v1a, Atp6v1b2, Atp6v1c1, Atp6v1d, Atp6v1f, Atp6v1g2, Atp6v1h, Atp8b5, Atpaf1,
Atpaf2, Atpsckmt, Atr, Atraid, Atrip, Atrn, Atrnl1, Atxn10, Atxn1l, Atxn2, Atxn2l, Atxn3, Atxn7l1, Atxn7l2, AU018091, AU040320, AU041133, Auh, Aup1, Aurka, Aurkaip1, Aurkb, Axdnd1, Axin1, Azin1,
B230307C23Rik, B3galnt2, B3galt4, B3galt6, B3gat3, B3gnt7, B4galnt2, B4galt5, B4gat1, B930094E09Rik, B9d1, Bach2, Bad, Bag1, Bag2, Bag4, Banf1, Banp, Bap1, Barhl1, Batf2, Bax, Baz1b, BB014433, Bbc3,
Bbof1, Bbs1, Bbs12, Bbs4, Bbs7, BC024978, BC025920, BC034090, BC049762, Bcap29, Bcap31, Bcat2, Bccip, Bcdin3d, Bckdha, Bckdhb, Bcl2l1, Bcl2l13, Bcl6b, Bcl7a, Bcl7b, Bcl7c, Bclaf1, Bclaf3, Bcor,
Bcs1l, Bdp1, Becn1, Bet1, Bet1l, Bfsp1, Bhlhb9, Bicd1, Bicdl1, Bicdl2, Bin3, Birc2, Birc5, Birc6, Blm, Blmh, Bloc1s3, Bloc1s5, Bloc1s6, Bltp1, Blvrb, Blzf1, Bmal1, Bmi1, Bmp1,
Bmpr2, Bms1, Bnc2, Bnip1, Bod1l, Bola2, Bola3, Boll, Bop1, Borcs7, Bpnt1, Braf, Brat1, Brca2, Brcc3, Brd10, Brd2, Brd4, Brd8, Brd9, Brf1, Brf2, Brinp2, Brip1, Brix1,
Brme1, Brms1, Brox, Brpf1, Brsk2, Brwd1, Brwd3, Bscl2, Bsg, Btaf1, Btbd10, Btbd18, Btbd19, Btbd6, Btbd7, Btbd8, Btd, Btf3, Btf3l4, Btg1, Btg2, Btg3, Bub3, Bud13, Bud23,
Bud31, Bysl, Bzw1, Bzw2, C1d, C1qbp, C1qc, C1ql1, C2, C2cd3, C2cd4b, C2cd5, C730034F03Rik, Ca3, Ca7, Caap1, Cables1, Cacna1a, Cacna1g, Cacna2d2, Cacna2d4, Cacnb3, Cacnb4, Cacng2, Cacng3,
Cacybp, Cad, Cadm3, Cadm4, Cage1, Calcoco2, Cald1, Calhm5, Calm1, Calm2, Calm3, Calr, Calr3, Caly, Camk2a, Camk2b, Camk2n1, Camk2n2, Camkmt, Caml, Camsap3, Camta1, Camta2, Cand1, Canx,
Capn10, Capn15, Caprin1, Capzb, Carf, Carmil1, Carnmt1, Cars1, Casc3, Caskin2, Casp2, Casp3, Casp6, Casz1, Catsper2, Catspere2, Cbarp, Cbfa2t3, Cbfb, Cbl, Cblc, Cbr1, Cbr4, Cbx5, Cbx6,
Cbx7, Cbx8, Cc2d1a, Cc2d1b, Ccar1, Ccar2, Ccdc102a, Ccdc107, Ccdc124, Ccdc127, Ccdc13, Ccdc134, Ccdc137, Ccdc146, Ccdc148, Ccdc15, Ccdc150, Ccdc157, Ccdc158, Ccdc167, Ccdc17, Ccdc18, Ccdc180, Ccdc184, Ccdc22,
Ccdc25, Ccdc28a, Ccdc28b, Ccdc30, Ccdc34, Ccdc38, Ccdc39, Ccdc40, Ccdc47, Ccdc51, Ccdc57, Ccdc59, Ccdc62, Ccdc68, Ccdc71, Ccdc73, Ccdc77, Ccdc8, Ccdc81, Ccdc83, Ccdc85a, Ccdc86, Ccdc87, Ccdc88a, Ccdc88c,
Ccdc9, Ccdc90b, Ccdc92, Ccdc92b, Ccin, Ccl25, Ccnb1, Ccnb2, Ccnc, Ccnd3, Ccne2, Ccnf, Ccng1, Ccng2, Ccni, Ccnl1, Ccno, Ccnt1, Ccny, Ccs, Cct3, Cct4, Cct5, Cct8, Ccz1,
Cd164, Cd2, Cd2ap, Cd320, Cd55, Cd59b, Cdan1, Cdc123, Cdc14a, Cdc14b, Cdc16, Cdc25b, Cdc26, Cdc37, Cdc37l1, Cdc40, Cdc42, Cdc42bpb, Cdc45, Cdc50a, Cdc50b, Cdc73, Cdca2, Cdca3, Cdca4,
Cdca5, Cdca7l, Cdh1, Cdh10, Cdh23, Cdin1, Cdipt, Cdiptos, Cdk1, Cdk10, Cdk11b, Cdk12, Cdk2ap1, Cdk2ap2, Cdk4, Cdk5rap1, Cdk5rap2, Cdk5rap3, Cdk6, Cdk7, Cdk8, Cdk9, Cdkl2, Cdkl3, Cdkn1a,
Cdon, Cdpf1, Cdr2, Cdt1, Cdv3, Cdyl, Cebpg, Cebpz, Cecr2, Celf1, Celf3, Celf6, Celsr3, Cenatac, Cend1, Cenpe, Cenpf, Cenph, Cenpm, Cenpp, Cenps, Cenpt, Cenpu, Cenpv, Cenpw,
Cep104, Cep112, Cep128, Cep131, Cep152, Cep162, Cep164, Cep170, Cep250, Cep295, Cep350, Cep41, Cep55, Cep57, Cep57l1, Cep68, Cep70, Cep72, Cep78, Cep83, Cep85, Cep89, Cep95, Cep97, Cercam,
Cers1, Cers5, Cert1, Cetn2, Cetn3, Cetn4, Cfap100, Cfap126, Cfap157, Cfap161, Cfap20, Cfap20dc, Cfap210, Cfap221, Cfap251, Cfap263, Cfap298, Cfap299, Cfap300, Cfap36, Cfap410, Cfap44, Cfap45, Cfap52, Cfap53,
Cfap54, Cfap57, Cfap61, Cfap65, Cfap69, Cfap70, Cfap74, Cfap97d1, Cfap97d2, Cfdp1, Cflar, Cgref1, Chac1, Chad, Chaf1a, Chaf1b, Champ1, Chchd1, Chchd2, Chchd3, Chchd4, Chchd5, Chchd6, Chchd7, Chd1,
Chd1l, Chd2, Chd8, Chek1, Cherp, Chfr, Chga, Chi3l1, Chka, Chkb, Chmp1a, Chmp1b2, Chmp4b, Chmp5, Chn1, Chordc1, Chpf, Chrna9, Chrnb2, Chst3, Chtf8, Chtop, Ciao2b, Ciao3, Ciapin1,
Ciart, Cic, Cilk1, Cimap3, Cimip5, Cinp, Cip2a, Cipc, Cirbp, Cirsr, Cisd1, Cisd2, Cisd3, Cited2, Ckap2, Ckap5, Cks1b, Cks2, Clasp1, Clasrp, Clba1, Clcc1, Clcn2, Clcn3, Clcn6,
Clcn7, Clec4g, Clhc1, Clint1, Clk1, Clk4, Clns1a, Clpp, Clps, Clptm1, Clptm1l, Cltc, Cluh, Clvs2, Clxn, Clybl, Cmc1, Cmc4, Cmtm3, Cmtm6, Cmtr1, Cmtr2, CN725425, Cnbp, Cndp2,
Cnep1r1, Cnih3, Cnih4, Cnn3, Cnnm2, Cnnm3, Cnot1, Cnot10, Cnot11, Cnot12, Cnot2, Cnot4, Cnot6, Cnppd1, Cnpy2, Cnpy3, Cnst, Cntnap2, Cntnap5b, Cntrl, Cntrob, Coa4, Coa5, Coa7, Cog2,
Cog3, Cog6, Cog7, Cog8, Coil, Col1a1, Col27a1, Colec12, Commd1, Commd4, Commd5, Commd7, Commd9, Comt, Comtd1, Cop1, Copb1, Copb2, Cope, Cops2, Cops3, Cops5, Cops6, Cops7a, Cops7b,
Cops8, Cops9, Coq2, Coq4, Coq5, Coq8b, Coq9, Coro7, Cox10, Cox15, Cox16, Cox17, Cox18, Cox19, Cox20, Cox4i1, Cox5a, Cox6b1, Cox6c, Cox7a2, Cox7c, Coxfa4l3, Cpa6, Cpap, Cpeb1,
Cplane2, Cpsf1, Cpsf2, Cpsf4, Cpt2, Cpz, Cracd, Cradd, Crat, Creb1, Creb3, Creb3l2, Crebrf, Crebzf, Crip1, Crip2, Crispld2, Crlf2, Crls1, Crnkl1, Crocc, Crtc1, Crtc2, Crtc3, Cry2,
Crybg1, Cryl1, Cryz, Cryzl2, Cs, Csde1, Cse1l, Csf2ra, Csgalnact2, Csnk1d, Csnk1g1, Csnk1g2, Csnk1g3, Csnk2a2, Cspp1, Csrnp3, Cstb, Cstdc2, Cstf2t, Ctbp1, Ctbp2, Ctbs, Ctc1, Ctcf, Ctdnep1,
Ctdp1, Ctdspl2, Ctnna2, Ctnna3, Ctnnb1, Ctnnd1, Ctns, Ctsa, Ctsc, Ctsh, Ctsz, Ctu2, Ctxn1, Ctxn2, Cuedc1, Cul2, Cul3, Cul4a, Cul4b, Cul5, Cul9, Cuta, Cutal, Cutc, Cux2,
Cwc22, Cwc25, Cwc27, Cwf19l2, Cxcl14, Cxxc1, Cxxc5, Cyb561d2, Cyb5d1, Cyb5d2, Cyb5r4, Cygb, Cyhr1, Cyp27a1, Cyp39a1, Cyp46a1, Cyp7b1, Cyrib, Cystm1, D130043K22Rik, D16Ertd472e, D3Ertd751e, D5Ertd579e, D930020B18Rik, Daam1,
Dab2ip, Dact2, Dad1, Dagla, Dap, Dapk1, Dapk3, Dapp1, Dars1, Daxx, Dazap1, Dazap2, Dbf4, Dbil5, Dbndd2, Dbp, Dbr1, Dbt, Dcaf1, Dcaf10, Dcaf11, Dcaf12, Dcaf13, Dcaf17, Dcaf6,
Dcaf7, Dcaf8, Dcakd, Dclk2, Dclre1c, Dcp1a, Dcp1b, Dcph1, Dctd, Dctn1, Dctn3, Dctn4, Dctn5, Dcun1d4, Dcun1d5, Ddb1, Ddc, Ddhd1, Ddhd2, Ddit3, Ddit4, Ddost, Ddrgk1, Ddx17, Ddx18,
Ddx19a, Ddx19b, Ddx20, Ddx21, Ddx27, Ddx31, Ddx39a, Ddx39b, Ddx42, Ddx46, Ddx47, Ddx49, Ddx50, Ddx51, Ddx54, Ddx55, Ddx56, Ddx59, Deaf1, Def6, Degs1, Dele1, Dennd10, Dennd1b, Dennd2a,
Dennd2b, Dennd2c, Dennd5a, Dennd6a, Dennd6b, Denr, Depdc1a, Derl1, Derl2, Derpc, Desi1, Det1, Dexi, Dffb, Dgat2, Dgcr2, Dgkh, Dgkq, Dgkz, Dguok, Dhcr24, Dhodh, Dhps, Dhrs1, Dhrs11,
Dhrs13, Dhrs7, Dhx15, Dhx16, Dhx30, Dhx32, Dhx33, Dhx35, Dhx36, Dhx37, Dhx38, Dhx40, Dhx9, Diablo, Diaph1, Diaph3, Dimt1, Dip2b, Dipk1b, Dipk2a, Dis3, Dis3l, Dis3l2, Disp3, Dixdc1,
Dlat, Dld, Dlec1, Dlg1, Dlgap4, Dll1, Dll3, Dlst, Dmac2, Dmap1, Dmc1, Dmrt1, Dmrtc2, Dmtf1, Dmwd, Dmxl1, Dna2, Dnaaf10, Dnaaf11, Dnaaf19, Dnaaf2, Dnaaf3, Dnaaf4, Dnaaf5, Dnah11,
Dnah17, Dnai1, Dnai2, Dnai7, Dnaja2, Dnaja3, Dnajb2, Dnajb4, Dnajb6, Dnajc11, Dnajc13, Dnajc15, Dnajc16, Dnajc2, Dnajc24, Dnajc25, Dnajc27, Dnajc30, Dnajc5, Dnajc6, Dnajc7, Dnajc8, Dnajc9, Dnali1, Dnase1l1,
Dnase2a, Dnlz, Dnm3, Dnmt1, Dnttip1, Dnttip2, Dock3, Dock5, Dock9, Dohh, Dok2, Dolk, Donson, Dot1l, Dpcd, Dpf2, Dph1, Dph3, Dph6, Dph7, Dpm1, Dpm3, Dpp6, Dpp7, Dpp8,
Dpp9, Dpy19l1, Dpy19l2, Dpy19l4, Dpy30, Dr1, Dram1, Drc1, Drc10, Drc11, Drc2, Drc5, Drg1, Drg2, Drosha, Dsp, Dst, Dstyk, Dtd2, Dtwd1, Dtx2, Dtx4, Dus1l, Dus2, Dusp12,
Dusp18, Dusp28, Dusp3, Dusp6, Dusp7, Dut, Dvl1, Dvl2, Dvl3, Dxo, Dym, Dync1i1, Dync1li1, Dync1li2, Dync2h1, Dync2li1, Dynll1, Dynlrb2, Dynlt1, Dynlt2b, Dyrk1a, Dyrk1b, Dyrk3, Dzank1, Dzip1,
Dzip1l, Dzip3, E2f1, E4f1, Eaf2, Ears2, Ebna1bp2, Ecd, Ece2, Ecel1, Ech1, Eci1, Ect2l, Edc4, Edem2, Eed, Eef1a1, Eef1a2, Eef1akmt1, Eef1akmt2, Eef1akmt3, Eef1akmt4, Eef1d, Eef2, Eef2k,
Eef2kmt, Eefsec, Efcab12, Efcab6, Efcab7, Efcc1, Efl1, Efnb3, Eftud2, Egf, Egr2, Ehbp1, Ehmt2, Eid1, Eid2, Eif1, Eif1a, Eif1ad, Eif1ax, Eif2ak1, Eif2ak2, Eif2ak3, Eif2b1, Eif2b2, Eif2b3,
Eif2b4, Eif2s2, Eif3b, Eif3c, Eif3e, Eif3g, Eif3h, Eif3i, Eif3j1, Eif3k, Eif3m, Eif4a1, Eif4a2, Eif4a3, Eif4b, Eif4e2, Eif4ebp1, Eif4ebp2, Eif4g1, Eif4g2, Eif4h, Eif5, Eif5a, Eif5b, Eif6,
Elapor1, Elavl1, Elavl2, Elf1, Elf2, Elk4, Ell, Elmo1, Elmod2, Eloa, Elovl2, Elp1, Elp2, Elp5, Elp6, Emc1, Emc3, Emc4, Emc6, Emc7, Emc8, Emd, Eme1, Emg1, Emid1,
Eml6, Enah, Endog, Endov, Eno1, Eno4, Enoph1, Enpp5, Entpd5, Entr1, Entrep3, Eomes, Ep300, Epb41l4a, Epb41l4b, Epc1, Epc2, Epg5, Epha10, Epha7, Ephb1, Ephb6, Ephx2, Epn1, Epn2,
Epop, Eprs1, Eps15, Eps15l1, Eps8l1, Erbb3, Ercc1, Ercc5, Ercc6, Ergic1, Erh, Eri3, Erich2, Erlec1, Erlin2, Ero1a, Erp29, Esco1, Esf1, Espl1, Espn, Esyt1, Esyt2, Etf1, Etfbkmt,
Etfrf1, Etl4, Etv4, Ewsr1, Exo5, Exoc1, Exoc2, Exoc3, Exoc5, Exoc6, Exog, Exosc2, Exosc4, Exosc5, Exosc7, Exosc8, Ext2, Extl3, Eya3, Ezr, F2rl1, F8, Faap20, Faap24, Fabp3,
Faf1, Faf2, Fah, Fahd1, Fahd2a, Faim, Fam114a2, Fam117b, Fam131a, Fam13a, Fam149b, Fam151b, Fam162a, Fam168a, Fam168b, Fam169b, Fam174c, Fam178b, Fam187b, Fam204a, Fam216a, Fam217b, Fam219a, Fam222a, Fam222b,
Fam227b, Fam229b, Fam234a, Fam32a, Fam3c, Fam50a, Fam53a, Fam72a, Fam76b, Fam78b, Fam81a, Fam8a1, Fam90a1b, Fam91a1, Fam98a, Fam98b, Fam98c, Fan1, Fancd2, Fance, Fancg, Fank1, Far1, Farsa, Farsb,
Fasn, Fastkd2, Fastkd3, Fastkd5, Fat1, Fau, Fbl, Fbrsl1, Fbxl18, Fbxl19, Fbxl2, Fbxl21, Fbxl5, Fbxl9, Fbxo21, Fbxo22, Fbxo24, Fbxo27, Fbxo3, Fbxo30, Fbxo31, Fbxo43, Fbxo45, Fbxo46, Fbxo48,
Fbxo5, Fbxo9, Fbxw2, Fbxw7, Fbxw8, Fbxw9, Fcgr3, Fcho2, Fcsk, Fdps, Fdx2, Fdxacb1, Fdxr, Fem1a, Fem1b, Fem1c, Fermt1, Fez1, Fgd5, Fgf15, Fgf18, Fgf20, Fgf22, Fgfr1, Fgfr1op2,
Fggy, Fgl2, Fhad1, Fhip2a, Fhl2, Fhod1, Fhod3, Ficd, Fignl1, Fip1l1, Fkbp1a, Fkbp1b, Fkbp3, Fkbp4, Fkbp5, Flad1, Flnb, Flot1, Flvcr2, Flywch1, Fmc1, Fmn1, Fmn2, Fmnl3, Fn1,
Fn3k, Fnbp4, Fndc11, Fndc3b, Fnip2, Fosl1, Foxa3, Foxj1, Foxj3, Foxk1, Foxk2, Foxn2, Foxo3, Foxp4, Foxr1, Foxred2, Fpgs, Fpgt, Fra10ac1, Frg2f1, Frmd4a, Frmd6, Frs3, Fry, Fscn1,
Fsip1, Fstl3, Fstl5, Fto, Ftsj3, Fubp1, Fundc2, Fus, Fut10, Fut2b, Fut8, Fut9, Fyco1, Fyn, Fyttd1, G0s2, G2e3, G3bp1, G3bp2, G6pc3, Gaa, Gabarap, Gabpa, Gabpb1, Gabrd,
Gad2, Gadd45g, Gak, Galk2, Galns, Galnt10, Galnt11, Galnt2, Galnt6, Galp, Galt, Gamt, Gap43, Gapdh, Gar1, Garre1, Gars1, Gart, Gas2, Gas7, Gata4, Gatb, Gatc, Gatd3a, Gba1,
Gbf1, Gbp4, Gbp5, Gca, Gcc2, Gcfc2, Gck, Gdap1, Gde1, Gdf1, Gdi1, Gdi2, Gdpd4, Gemin2, Gemin4, Gemin7, Gemin8, Gen1, Get1, Get3, Gfer, Gfm1, Gfm2, Gfpt1, Gfpt2,
Gfra2, Gga1, Gga3, Ggact, Ggct, Ggcx, Ggh, Ggnbp1, Ggps1, Ggta1, Gh, Gid4, Gigyf2, Ginm1, Gins1, Gins3, Gins4, Gipc1, Git2, Gk5, Gla, Glb1l, Glb1l2, Gle1, Glg1,
Gli2, Glipr1l1, Glipr2, Glod4, Glra1, Glrx3, Gls2, Glt28d2, Glul, Gm10190, Gm10382, Gm10447, Gm10644, Gm10699, Gm10775, Gm10778, Gm10941, Gm11149, Gm11175, Gm11992, Gm15446, Gm20390, Gm20422, Gm20431, Gm20503,
Gm20517, Gm20518, Gm20695, Gm20715, Gm21411, Gm21974, Gm21985, Gm266, Gm26938, Gm26965, Gm27021, Gm27029, Gm28051, Gm28778, Gm2897, Gm29394, Gm2a, Gm3336, Gm3604, Gm37240, Gm37988, Gm43517, Gm43720, Gm43738, Gm44503,
Gm49342, Gm49486, Gm5113, Gm5134, Gm5148, Gm5447, Gm5617, Gm6658, Gm6871, Gm7008, Gm9903, Gm9945, Gm9949, Gm9955, Gm9958, Gm9978, Gmfb, Gmfg, Gmip, Gmppa, Gmpr2, Gna11, Gnai1, Gnai2, Gnai3,
Gnal, Gnao1, Gnaq, Gnas, Gnaz, Gnb1, Gnb1l, Gne, Gng3, Gnl2, Gnl3, Gnmt, Gnpat, Gnpda2, Gns, Golga2, Golga4, Golga7, Golgb1, Golm2, Gon7, Gorab, Gorasp1, Gorasp2, Gpaa1,
Gpalpp1, Gpam, Gpatch1, Gpatch2, Gpatch3, Gpatch4, Gpatch8, Gpbp1, Gpbp1l1, Gpc2, Gpc6, Gpcpd1, Gphr, Gpi1, Gpn3, Gpr107, Gpr108, Gpr135, Gpr155, Gpr156, Gpr160, Gpr162, Gpr176, Gpr19, Gpr21,
Gpr3, Gpr68, Gprasp3, Gpsm1, Gpsm2, Gpt2, Gpx3, Grb10, Grb2, Grhpr, Grik4, Grik5, Grk4, Grk5, Grn, Grpel2, Grwd1, Gse1, Gspt1, Gss, Gstcd, Gstm1, Gstm4, Gstm5, Gstm7,
Gstp1, Gstz1, Gsx1, Gtf2a1, Gtf2a2, Gtf2e2, Gtf2f1, Gtf2f2, Gtf2h1, Gtf2h2, Gtf2h3, Gtf2h5, Gtf2i, Gtf2ird2, Gtf3c3, Gtf3c4, Gtf3c5, Gtf3c6, Gtpbp10, Gtpbp6, Gtse1, Gtsf1, Gucd1, Guf1, Guk1,
Gulo, Gusb, Gzf1, Gzmk, H13, H1f2, H1f3, H2-T13, H2ac11, H2ac13, H2ac22, H2ac23, H2ac4, H2ac6, H2ac7, H2ac8, H2aj, H2ax, H2az1, H2az2, H2bc4, H2bc7, H3-3a, H3c1, H4c1,
Habp4, Hacd1, Hacl1, Hadh, Hagh, Harbi1, Haspin, Hat1, Haus2, Haus3, Haus4, Haus5, Hax1, Hbp1, Hccs, Hcrtr1, Hdac1, Hdac10, Hdac4, Hddc2, Hdgf, Hdhd2, Hdhd3, Hdlbp, Heatr1,
Heatr3, Heatr6, Heca, Hectd1, Hectd2, Helq, Helz, Hemk2, Henmt1, Hepacam2, Herc2, Hes6, Hexa, Hgs, Hgsnat, Hif1a, Hif3a, Hilpda, Hinfp, Hint3, Hip1, Hip1r, Hipk1, Hira, Hist1h2ap,
Hivep2, Hjurp, Hk2, Hmcn2, Hmg20b, Hmgb1, Hmgcl, Hmgn1, Hmgxb3, Hmgxb4, Hmmr, Hmox1, Hmox2, Hnrnpa0, Hnrnpa1, Hnrnpa2b1, Hnrnpa3, Hnrnpab, Hnrnpc, Hnrnpd, Hnrnpdl, Hnrnpf, Hnrnph2, Hnrnpk, Hnrnpm,
Hnrnpr, Hnrnpu, Hnrnpul1, Hnrnpul2, Hoga1, Homer1, Hook2, Hormad1, Hoxc10, Hoxc13, Hoxc5, Hoxd1, Hp1bp3, Hps1, Hps3, Hps4, Hps5, Hps6, Hrh2, Hrob, Hs1bp3, Hs2st1, Hs3st6, Hs6st1, Hsbp1,
Hsd17b10, Hsd17b11, Hsd17b12, Hsd17b4, Hsf1, Hsf2, Hsf2bp, Hsf5, Hsp90ab1, Hsp90b1, Hspa1a, Hspa1l, Hspa4, Hspa5, Hspa8, Hspa9, Hspb9, Hspbap1, Hspd1, Hspe1, Hspg2, Hsph1, Htr5a, Htra2, Hus1,
Hus1b, Hvcn1, Hydin, Hykk, Hyls1, Hypk, Iah1, Iars1, Iba57, Icam1, Ice1, Idh1, Idh3a, Idh3b, Idi1, Ido1, Idua, Ier3ip1, Ier5, Ifnar1, Ifrd2, Ift122, Ift140, Ift172, Ift20,
Ift22, Ift38, Ift52, Ift54, Ift56, Ift70a2, Ift74, Ift80, Ift88, Iftap, Igf2bp2, Igf2bp3, Igfbp2, Igfbp4, Ighmbp2, Igsf11, Ik, Ikbip, Ikzf4, Il1r2, Il34, Il3ra, Il4i1, Ilf2, Ilf3,
Ilkap, Impa2, Impact, Inafm1, Inava, Ing2, Ing3, Ing4, Ing5, Inhca, Inip, Ino80, Ino80c, Ino80d, Inpp5b, Inpp5e, Inpp5f, Inpp5k, Insig1, Insm2, Insr, Ints10, Ints12, Ints13, Ints14,
Ints2, Ints3, Ints4, Ints5, Ints6, Ints7, Intu, Ip6k1, Ipmk, Ipo11, Ipo4, Ipo7, Ipo8, Ipo9, Ipp, Ippk, Iqank1, Iqcb1, Iqcc, Iqce, Iqcg, Iqch, Iqck, Iqgap3, Iqsec1,
Iqsec3, Irak4, Irf2bp1, Irf6, Irf9, Irs2, Isca1, Iscu, Isg20l2, Islr2, Isoc2a, Isoc2b, Ist1, Isy1, Itch, Itfg1, Itga2b, Itgb1, Itgb3bp, Itgbl1, Itm2c, Itpkc, Itpr1, Itpr2, Itsn1,
Ivd, Ivns1abp, Izumo2, Jade1, Jade3, Jak1, Jakmip1, Jakmip2, Jam3, Jmjd6, Jmjd7, Jmjd8, Jmy, Jph3, Jpt2, Kansl1, Kansl2, Kansl3, Kat14, Kat2a, Kat5, Kat6b, Kat8, Katna1, Katnal1,
Katnal2, Katnb1, Katnbl1, Kazn, Kbtbd6, Kbtbd7, Kcnab3, Kcnh1, Kcnh2, Kcnip4, Kcnj3, Kcnj4, Kcnj9, Kcnk12, Kcnt1, Kcnt2, Kctd13, Kctd15, Kctd19, Kctd2, Kctd4, Kctd5, Kctd9, Kdf1, Kdm1a,
Kdm1b, Kdm3a, Kdm4b, Kdm4c, Kdm5a, Kdm5b, Kdm5c, Kdsr, Khdc4, Khdrbs1, Kiaa0895, Kidins220, Kif12, Kif13a, Kif14, Kif16b, Kif17, Kif18a, Kif20a, Kif20b, Kif22, Kif23, Kif24, Kif2a, Kif3a,
Kif9, Kifap3, Kifbp, Kifc1, Kifc2, Kifc3, Kifc5b, Kin, Kit, Klc4, Klf16, Klhdc1, Klhdc2, Klhdc4, Klhdc8b, Klhl10, Klhl12, Klhl18, Klhl20, Klhl22, Klhl28, Klhl34, Klhl35, Klhl7, Kmt2a,
Kmt5a, Kmt5b, Kmt5c, Knl1, Knop1, Knstrn, Kntc1, Kpna2, Kpna6, Kpnb1, Kptn, Kremen1, Kri1, Krit1, Krr1, Krtcap2, Krtcap3, Ksr2, Kxd1, Kyat3, L1td1, L3mbtl3, Lactb2, Lad1, Lag3,
Lama1, Lama3, Lamb3, Lamc3, Lamp1, Lamtor1, Lamtor2, Lamtor4, Lamtor5, Lap3, Laptm4a, Laptm4b, Large2, Larp4, Larp7, Lars2, Lasp1, Lbhd1, Lbr, Lca5l, Lck, Lclat1, Lcmt1, Lcmt2, Lcorl,
Ldah, Ldb1, Ldb2, Ldha, Ldhal6b, Lefty1, Lekr1, Lemd2, Leng8, Lepr, Letm2, Letmd1, Lgals3, Lgals8, Lgi4, Lgr5, Lhfpl7, Lhpp, Lias, Liat1, Lifr, Lig3, Lig4, Lima1, Limch1,
Lims1, Lin52, Lin54, Lin7c, Lingo1, Lingo3, Lins1, Lipa, Lipe, Lipt1, Lipt2, Litaf, Lkaaear1, Llgl1, Llph, Lman2l, Lmbr1l, Lmbrd1, Lmf1, Lmln, Lmnb1, Lmnb2, Lmo2, Lmo7, Lmtk2,
Lmtk3, Lnpep, Lonp1, Lpar5, Lpcat1, Lpcat3, Lpcat4, Lrch4, Lrcol1, Lrfn2, Lrguk, Lrig1, Lrp1, Lrp10, Lrp3, Lrpap1, Lrr1, Lrrc24, Lrrc27, Lrrc28, Lrrc3, Lrrc34, Lrrc36, Lrrc40, Lrrc41,
Lrrc43, Lrrc49, Lrrc51, Lrrc57, Lrrc58, Lrrc59, Lrrc71, Lrrc73, Lrrc75a, Lrrc8a, Lrriq1, Lrriq3, Lrriq4, Lrrk2, Lrsam1, Lrwd1, Lsm1, Lsm10, Lsm11, Lsm12, Lsm14a, Lsm2, Lsm7, Lsr, Lss,
Ltbp2, Ltbp4, Ltn1, Luc7l2, Luc7l3, Lxn, Ly6g6e, Lyar, Lypd4, Lypla1, Lyplal1, Lyrm2, Lyrm4, Lysmd3, Lyzl6, Lzic, Lztfl1, M6pr, Macrod1, Macrod2, Mad2l1bp, Mad2l2, Madd, Mafa, Maff,
Mafg, Mafk, Maged1, Mageh1, Magoh, Magohb, Mak16, Mall, Malt1, Mamstr, Man1a, Man1b1, Man2b1, Man2b2, Manbal, Maneal, Manf, Mansc4, Map10, Map1a, Map1lc3b, Map2k4, Map2k6, Map2k7, Map3k11,
Map3k12, Map3k2, Map3k3, Map3k7, Map3k9, Map4, Map4k1, Map6d1, Map7d1, Map9, Mapda, Mapk1, Mapk10, Mapk1ip1l, Mapk6, Mapk8, Mapk9, Mapkapk5, Mapkbp1, Mapre1, Mapre2, Mapre3, Marchf10, Marchf3, Marchf6,
Marchf8, Mark3, Mars1, Mars2, Maskbp3, Mast1, Mast2, Mast3, Mat2a, Matcap1, Matr3, Mau2, Max, Mbd2, Mbd3, Mbd4, Mbip, Mbnl2, Mbnl3, Mbtd1, Mbtps2, Mccc1, Mcee, Mcl1, Mcm3,
Mcm3ap, Mcm6, Mcm7, Mcmbp, Mcoln1, Mcph1, Mcrip1, Mcrs1, Mctp1, Mdc1, Mdh1b, Mdh2, Mdn1, Me2, Meak7, Mecr, Med13, Med18, Med19, Med20, Med21, Med22, Med26, Med27, Med28,
Med4, Med6, Med9, Meig1, Meiob, Meiosin, Meis1, Meis3, Meltf, Mepce, Mertk, Mesd, Metap1, Metap1d, Metap2, Metrnl, Mettl1, Mettl14, Mettl15, Mettl16, Mettl17, Mettl18, Mettl21a, Mettl23, Mettl25,
Mettl25b, Mettl26, Mettl3, Mettl5, Mettl8, Mettl9, Mfap1a, Mfap1b, Mfap3, Mfap3l, Mfap4, Mff, Mfge8, Mfn1, Mfsd1, Mfsd11, Mfsd2b, Mfsd6l, Mga, Mgat1, Mgll, Mgme1, Mgmt, Mia3, Mib1,
Mib2, Micos10, Micu2, Mief1, Mien1, Mif, Mif4gd, Milr1, Mindy3, Mindy4, Minpp1, Mipep, Mipol1, Mis12, Mis18a, Mis18bp1, Mitd1, Mix23, Mknk1, Mkrn1, Mkrn2, Mkrn3, Mks1, Mlec, Mlf1,
Mlf2, Mlh3, Mllt1, Mllt6, Mlph, Mlx, Mmaa, Mmadhc, Mmgt2, Mmp17, Mms22l, Mnat1, Mnd1, Mnt, Mob1a, Mob1b, Mob4, Mocs2, Mocs3, Mok, Mon1b, Morc1, Morc2a, Morc3, Morf4l1,
Morf4l2, Morn1, Morn3, Morn4, Mospd3, Mpc1, Mpc2, Mpdu1, Mphosph10, Mphosph6, Mphosph9, Mpi, Mpnd, Mpp7, Mpv17, Mpz, Mpzl1, Mrfap1, Mrgbp, Mri1, Mrm1, Mrm2, Mrm3, Mrnip, Mroh5

Transcription factor: Kat8 (K(lysine) acetyltransferase 8)
